# regulation of developmental process

Organism: Schizosaccharomyces pombe
Source: Gene Ontology annotations
Aspect: biological process
Evidence codes: IEA electronic annotation

Any process that modulates the frequency, rate or extent of development, the biological process whose specific outcome is the progression of a multicellular organism over time from an initial condition (e.g. a zygote, or a young adult) to a later condition (e.g. a multicellular animal or an aged adult).

Genes annotated directly (1):
- ssp1 (calcium/calmodulin-dependent (CaMKK) protein kinase Ssp1): involved in, IEA

Further genes annotated to more specific terms (39):
syt22, rho1, bgs1, orb6, pck2, skb1, byr1, mob2, nak1, ubc8, rgf1, cdc42, shk1, rga4, arf6, ucp3, sds21, ppb1, gap1, yta4, pom1, gef1, ral2, asp1, cka1,
ppk11, pmo25, dma1, cnb1, ras1, ipp1, mor2, kin1, SPOM_SPBC32F12.07C, mug27, scd2, tea3, scd1, tea1

Identifier: GO:0050793
Parent terms: is a regulation of biological process
Regulates: regulates developmental process
Child terms with annotated genes: regulation of anatomical structure morphogenesis (35); regulation of mating projection assembly (5); regulation of sporulation (2); regulation of cell differentiation (5); regulation of developmental growth (5); negative regulation of developmental process (3); positive regulation of developmental process (10); regulation of ascospore-type prospore membrane formation (2)
